Organism: Homo sapiens
Source: Probes & Drugs

Targets (4):
- TBXAS1 (thromboxane A synthase 1): biochemical pActivity 5.7
- PDE3B (phosphodiesterase 3B): biochemical pActivity 4.8
- PDE3A (phosphodiesterase 3A): biochemical pActivity 4.8
- CRBN (cereblon): biochemical pActivity 6.38

Compound: PD182943
